# abnormal cochlear IHC efferent innervation pattern

Organism: Mus musculus
Source: Mouse Genome Informatics, Mammalian Phenotype annotations of single-gene genotypes

any changes in the morphology of the normally dense plexus of efferent terminals that contact radial fibers of the spiral ganglion below cochlear IHCs or of the sparser plexus of terminals positioned around IHC somata; normally, lateral olivocochlear neurons, which are found in and/or around the lateral superior olive, project mainly to the ipsilateral cochlea and terminate mostly on dendritic fibers below IHCs

Genes whose perturbation gives this phenotype (7):
- Pax8 (paired box 8): Pax8<tm1Pgr>/Pax8<tm1Pgr> PMID:17376978
- Slc17a8 (solute carrier family 17 (sodium-dependent inorganic phosphate cotransporter), member 8): Slc17a8<tm1Selm>/Slc17a8<tm1Selm> PMID:18674745
- Chrna9 (cholinergic receptor, nicotinic, alpha polypeptide 9): Chrna9<tm1Bedv>/Chrna9<tm1Bedv> PMID:10402196
- Chrna10 (cholinergic receptor, nicotinic, alpha polypeptide 10): Chrna10<tm1Jbou>/Chrna10<tm1Jbou> PMID:18077337
- Psap (prosaposin): Psap<tm1Suz>/Psap<tm1Suz> PMID:17167097
- Slitrk6 (SLIT and NTRK-like family, member 6): Slitrk6<tm1.1Jaru>/Slitrk6<tm1.1Jaru> PMID:19936227
- Cacna1d (calcium channel, voltage-dependent, L type, alpha 1D subunit): Cacna1d<tm1Jst>/Cacna1d<tm1Jst> PMID:12684182

Identifier: MP:0004633
Parent terms: is a abnormal cochlear inner hair cell morphology; is a abnormal cochlear sensory neuron innervation pattern
